MB21D2 (Homo sapiens): relations recorded in curated interaction databases

MB21D2 interacts with ACE2 (BioGRID) [PMID 34709727]; ACTB (BioGRID) [PMID 34079125]; AHI1 (IntAct/BioGRID) [PMID 26638075]; ALK (IntAct/BioGRID) [PMID 35384245]; ARHGEF5 (IntAct/BioGRID) [PMID 32296183]; ATG16L1 (BioGRID) [PMID 37689310]; ATG9A (BioGRID) [PMID 34369648]; ATXN7L2 (BioGRID) [PMID 32296183]; B3GAT1 (BioGRID) [PMID 34079125]; BET1 (IntAct/BioGRID) [PMID 29568061]; BSG (BioGRID) [PMID 34709727]; BYSL (IntAct/BioGRID) [PMID 32296183]; CAV1 (BioGRID) [PMID 34079125]; CAVIN1 (IntAct/BioGRID) [PMID 28514442, 33961781]; CBX8 (IntAct/BioGRID) [PMID 32296183]; CC2D2A (IntAct/BioGRID) [PMID 26638075]; CCDC6 (BioGRID) [PMID 35384245]; CDH1 (BioGRID) [PMID 25468996]; CENPJ (IntAct/BioGRID) [PMID 26638075]; CEP104 (IntAct/BioGRID) [PMID 26638075]; CEP128 (IntAct/BioGRID) [PMID 26638075]; CEP170 (IntAct/BioGRID) [PMID 26638075]; CEP89 (IntAct/BioGRID) [PMID 26638075]; CIR1 (IntAct/BioGRID) [PMID 32296183]; CNTROB (IntAct/BioGRID) [PMID 26638075].
MB21D2 interacts with CXADR (BioGRID) [PMID 34079125]; DTNB (IntAct/BioGRID) [PMID 32296183]; EFHD2 (BioGRID) [PMID 35831314]; EGFR (IntAct/BioGRID) [PMID 35384245]; EPHA4 (IntAct/BioGRID) [PMID 35384245]; EPHA5 (IntAct/BioGRID) [PMID 35384245]; EPHA7 (IntAct/BioGRID) [PMID 35384245]; EPHB2 (IntAct/BioGRID) [PMID 35384245]; EPN2 (BioGRID) [PMID 35831314]; EVI5 (IntAct/BioGRID) [PMID 32296183, 33961781]; EZR (BioGRID) [PMID 34079125]; FGFR1 (IntAct/BioGRID) [PMID 35384245]; FGFR2 (IntAct/BioGRID) [PMID 35384245]; FGFR4 (IntAct/BioGRID) [PMID 35384245]; FURIN (BioGRID) [PMID 34709727]; GJA1 (BioGRID) [PMID 34079125]; HSPA1A (BioGRID) [PMID 33961781]; HSPA1B (BioGRID) [PMID 33961781]; HSPA7 (BioGRID) [PMID 33961781]; IFITM1 (BioGRID) [PMID 34709727]; IFITM3 (BioGRID) [PMID 34709727]; JUN (IntAct) [PMID 25609649]; KCNJ6 (IntAct/BioGRID) [PMID 28514442, 33961781]; KCNK3 (IntAct) [PMID 36012204]; KRT33B (BioGRID) [PMID 33961781].
MB21D2 interacts with LAMTOR1 (BioGRID) [PMID 34079125]; LDAF1 (BioGRID) [PMID 33961781]; LRRC40 (BioGRID) [PMID 35831314]; MARCKS (BioGRID) [PMID 34079125]; MKI67 (BioGRID) [PMID 35831314]; MKS1 (IntAct/BioGRID) [PMID 26638075]; MORN3 (IntAct/BioGRID) [PMID 32296183]; NRP1 (BioGRID) [PMID 34709727]; NTRK2 (IntAct/BioGRID) [PMID 35384245]; NTRK3 (IntAct/BioGRID) [PMID 35384245]; NUP155 (BioGRID) [PMID 34079125]; PCM1 (BioGRID) [PMID 35384245]; PDLIM7 (IntAct/BioGRID) [PMID 27173435]; PIP (BioGRID) [PMID 33961781]; PPID (BioGRID) [PMID 35831314]; PRKN (BioGRID) [PMID 35509820]; RAB14 (BioGRID) [PMID 35831314]; RAB2A (BioGRID) [PMID 34079125]; RAB3B (BioGRID) [PMID 34079125]; RAB3IL1 (IntAct/BioGRID) [PMID 27173435]; RAB3IP (IntAct/BioGRID) [PMID 27173435, 32296183]; RAB9A (BioGRID) [PMID 34079125]; RBM47 (BioGRID) [PMID 33961781]; REL (IntAct/BioGRID) [PMID 32296183]; RET (IntAct/BioGRID) [PMID 35384245].
MB21D2 interacts with ROR2 (IntAct/BioGRID) [PMID 35384245]; SERPINB1 (BioGRID) [PMID 35831314]; SLC12A4 (IntAct/BioGRID) [PMID 32296183]; SPRY1 (IntAct/BioGRID) [PMID 32296183]; SPRY2 (BioGRID) [PMID 32296183]; STIL (IntAct/BioGRID) [PMID 26638075]; STX4 (BioGRID) [PMID 34079125]; STX7 (BioGRID) [PMID 34079125]; TES (BioGRID) [PMID 35831314]; TGOLN2 (IntAct/BioGRID) [PMID 29568061]; TJP2 (BioGRID) [PMID 34079125]; TMEM102 (IntAct/BioGRID) [PMID 27173435]; TMEM17 (IntAct/BioGRID) [PMID 26638075]; TMEM216 (IntAct/BioGRID) [PMID 26638075]; TMPO (BioGRID) [PMID 35831314]; TRAPPC1 (IntAct/BioGRID) [PMID 27173435]; TRAPPC10 (IntAct/BioGRID) [PMID 27173435]; TRAPPC2L (IntAct/BioGRID) [PMID 27173435]; TRAPPC3 (IntAct/BioGRID) [PMID 27173435]; TRAPPC4 (IntAct/BioGRID) [PMID 27173435]; TRAPPC9 (IntAct/BioGRID) [PMID 27173435]; TRIM67 (BioGRID) [PMID 36215168]; WAC (BioGRID) [PMID 35831314]; ZFPL1 (BioGRID) [PMID 34079125]; ZYX (BioGRID) [PMID 34079125].